negative regulation of leukocyte degranulation
Homo sapiens, Harmonizome dataset GO Biological Process Annotations 2023

Any process that stops, prevents, or reduces the rate of leukocyte degranulation. (Gene Ontology, GO_0043301)

Link: http://amigo.geneontology.org/amigo/term/GO_0043301
Set type: biological process
Association: gene-biological process associations from curated gene annotations
Measurement: association by literature curation

Genes (9):
- CCR2 (C-C motif chemokine receptor 2)
- CD300A (CD300a molecule)
- CD84 (CD84 molecule)
- CEACAM1 (CEA cell adhesion molecule 1)
- FCGR2B (Fc gamma receptor IIb)
- HLA-F (major histocompatibility complex, class I, F)
- LGALS9 (galectin 9)
- NCKAP1L (NCK associated protein 1 like)
- SPI1 (Spi-1 proto-oncogene)
